condensin complex
Homo sapiens, Harmonizome dataset COMPARTMENTS Text-mining Protein Localization Evidence Scores

A multisubunit protein complex that plays a central role in chromosome condensation. (Gene Ontology, GO_0000796)

Set type: cellular component
Association: protein-cellular component associations from automated text-mining of biomedical literature
Measurement: association by text-mining

Genes (57):
- SMC2 (structural maintenance of chromosomes 2)
- NCAPD2 (non-SMC condensin I complex subunit D2)
- NCAPH2 (non-SMC condensin II complex subunit H2)
- SMC4 (structural maintenance of chromosomes 4)
- AKAP8 (A-kinase anchoring protein 8)
- SMC5 (structural maintenance of chromosomes 5)
- NCAPD3 (non-SMC condensin II complex subunit D3)
- SMC3 (structural maintenance of chromosomes 3)
- AURKB (aurora kinase B)
- SMC6 (structural maintenance of chromosomes 6)
- NIPBL (NIPBL cohesin loading factor)
- ZNF274 (zinc finger protein 274)
- ZMIZ1 (zinc finger MIZ-type containing 1)
- H3-7 (H3.7 histone (putative))
- H3-3A (H3.3 histone A)
- H3-3B (H3.3 histone B)
- KIF4A (kinesin family member 4A)
- INCENP (inner centromere protein)
- TOP1 (DNA topoisomerase I)
- EME1 (essential meiotic structure-specific endonuclease 1)
- KIFAP3 (kinesin associated protein 3)
- BAZ1B (bromodomain adjacent to zinc finger domain 1B)
- DNAH8 (dynein axonemal heavy chain 8)
- NSMCE2 (NSE2 SUMO ligase component of SMC5/6 complex)
- MYCN (MYCN proto-oncogene, bHLH transcription factor)
- USP5 (ubiquitin specific peptidase 5)
- MAP3K12 (mitogen-activated protein kinase kinase kinase 12)
- PIAS2 (protein inhibitor of activated STAT 2)
- BRD4 (bromodomain containing 4)
- RAD21 (RAD21 cohesin complex component)
- CDC14A (cell division cycle 14A)
- SMC1A (structural maintenance of chromosomes 1A)
- PDS5B (PDS5 cohesin associated factor B)
- ESPL1 (extra spindle pole bodies like 1, separase)
- CAND1 (cullin associated and neddylation dissociated 1)
- CLPX (caseinolytic mitochondrial matrix peptidase chaperone subunit X)
- LIG4 (DNA ligase 4)
- KIF3B (kinesin family member 3B)
- H2AZ1 (H2A.Z variant histone 1)
- GTF3C1 (general transcription factor IIIC subunit 1)
- SIN3A (SIN3 transcription regulator family member A)
- NDC80 (NDC80 kinetochore complex component)
- SMARCA5 (SNF2 related chromatin remodeling ATPase 5)
- MUS81 (MUS81 structure-specific endonuclease subunit)
- ERCC4 (ERCC excision repair 4, endonuclease catalytic subunit)
- XRCC1 (X-ray repair cross complementing 1)
- KIF3A (kinesin family member 3A)
- CENPS (centromere protein S)
- UBTF (upstream binding transcription factor)
- BBOX1 (gamma-butyrobetaine hydroxylase 1)
- XRCC4 (X-ray repair cross complementing 4)
- GMNN (geminin DNA replication inhibitor)
- CENPC (centromere protein C)
- FEN1 (flap structure-specific endonuclease 1)
- LIG1 (DNA ligase 1)
- LIG3 (DNA ligase 3)
- CENPE (centromere protein E)
